Transcription factor: ZNF396 (zinc finger protein 396)
Species: Homo sapiens
Database: ChEA3 tissue library, pancreas
Content: genes co-expressed with the factor in samples of this tissue

Co-expressed genes (300):
FABP2, RPSAP6, RP11-626K17.5, RP11-555K12.1, GFRAL, RPL17P1, RP11-115C21.4, GARIN6, RPL12P11, RPL13AP23, CTD-2525I3.8, CTB-113I20.1, AC067945.3, DNAAF6, NECAP1P2, CTB-16J4.1, CHRNB3, SLC9C2, LRRN3, RPL23AP91, HMGB1P16, PHB1P7, RP11-556O9.3, SEPTIN7P6, FNDC9,
RP11-14I17.1, OR5BE1P, AL049758.2, RP11-208G20.3, SPAG11B, HSD17B13, AMER2, CTD-2552B11.3, CTC-429C10.7, VN1R107P, CTD-2126E3.5, CTD-2272G21.3, HSD17B7P1, RP11-337C18.4, TSHB, RPS26P13, MIX23P1, RP3-323K23.3, EIF4E2P2, RP11-534P19.1, TXNDC8, RP11-5P18.3, AC245015.1, CUL4AP1, RP1-8B22.2,
OR6C76, RP11-163O19.16, RP11-11M20.2, MTND5P16, PES1P2, TAF13P2, OR52I2, OR13D1, LARP7P2, RP11-812D23.1, CPLX4, CTC-523E23.10, RARRES2P8, KRTAP23-1, SALL4P5, RP5-1068H6.1, CCNJP2, MTND1P16, PUDPP3, ENPP7P5, MCCD1P2, RP1-90J20.14, RP11-3J11.1, RP11-312B18.1, KRTAP13-1,
EDDM3A, RP11-757C15.4, OR6M1, RP11-478C1.8, RP3-393P12.1, TRGVB, CH17-38B12.4, SRP72P2, MISO1, PRR13P3, MANSC4, KCTD9P4, RP11-972P1.8, RP11-480N24.4, RP11-93M12.1, OSTCP6, RP11-532F6.2, MTND6P6, AC144568.4, RANP8, RP11-360D2.2, TRIM51, RP11-24B13.2, AC087392.1, RP11-684B2.3,
CASKP1, CLCP2, CDC42P4, DDX4, FMR1NB, RP11-428G5.7, RBMS2P1, PKD2L1, RP5-1059H15.1, RP1-95L4.3, RP11-401N16.2, TSSK1B, CTD-3193K9.1, RP11-290D2.5, RP3-399J4.2, RP11-471L13.3, OR7A5, AC015922.7, TEX38, PDHA1P1, RP11-586E1.1, AL138706.1, AC016582.2, PHB1P1, RP11-29B11.5,
SUCLA2P3, DPY19L2P4, MTCO1P35, RALYL, RP11-467J12.2, RP4-675G8.3, RP11-357G3.2, HMGB1P17, VPS26BP1, RP11-79L9.2, AC107081.1, MAGEB18, TRIM53BP, ACOXL, CTBP2P8, KCTD9P1, RP11-40C6.2, MCCD1, FOXI1, CIMAP1C, RPL39P38, RP11-147L13.7, AC004754.3, RP11-549B18.3, RP11-479O9.3,
AC018463.4, MTND4P30, RP11-517B11.6, RP11-79C6.1, MRPL53P1, GRIK1, ZNF962P, MIX23P3, CBY3, AC020983.5, ZIM2, JHY, XTBD1P1, CXCL8, RPL3P6, RPL21P121, UOX, CLLU1, CCL3L3, CTD-2319I12.3, HARBI1, RP11-142L1.3, RP5-988G15.1, RP11-493G17.4, AL022344.2,
RP11-223J15.2, NXF2, CLDN22, RP11-254B13.4, RP11-544A12.5, XX-CR54.1, RPS15AP6, RP1-85D24.3, AC104650.1, RP11-166O4.4, RP1-121G13.3, CNPY1, EIF4E1B, RPL7AP26, MMP20, RP11-574M7.1, RP11-172F4.2, LRRC70, GABRQ, ARSF, RP11-697E2.12, KARS1P3, TTLL8, KRTAP13-2, SEPTIN4,
OR6K1P, SRP68P3, RP11-320P11.1, TAS2R18P, AC079807.3, WBP2P1, RP11-278C7.1, RP11-757G14.3, IGKV1-12, PHB1P12, LRRC9, RPL7L1P1, RP11-744K17.8, AC090804.1, GUCY2D, PCDHA1, TPT1P5, SPATS1, KLHL32, LRRC37A7P, KRT18P26, AC069063.1, EEF1B2P1, RP11-478C6.2, FADS6,
DPPA2P2, RP11-739N20.3, USP50, USP26, KRABD5, HIGD1AP12, PON3, ZNF660, DPRXP5, CCDC181, HSFY3P, KB-1517D11.2, DNAH7, DNASE2B, UBE3D, AC006539.6, RP13-401N8.3, POU5F2, SULT6B1, RP11-156P1.2, ZBTB43, ATP5MFP1, CCL3, UBE2D1, IGKV1D-17,
SMCO3, CFAP141, RP11-727F15.14, RP11-342L8.2, AC005740.4, MEIOSIN, RPL30P11, DNAAF8, PHB1P20, AL138479.3, RP1-217P22.2, ZNF433, MOCS3, THAP6, RP13-1056D16.2, ODF4, ANKS1B, C16orf46, TAS2R64P, S100G, FTH1P21, YAF2, CICP12, RP11-462D18.2, MRPS15P1,
RPL29P3, RUNDC1, AC114812.9, SPACA7, RPL7L1P9, STK33P1, MRAP2, HMGB3P22, EFCAB7, HMGN2P11, GARIN1B, NDUFB4P6, LRP2BP, RP11-452K12.6, SUSD4, LURAP1, ANKRD30A, HEATR4, RP11-460N20.4, RP13-580B18.1, TEX14, SLC9B1, DMRT1, C5orf58, LRRC27
